Organism: Homo sapiens
Source: Enrichr library Azimuth 2023
Set type: marker genes of a cell type
Resource: https://azimuth.hubmapconsortium.org/

Genes (9):
- A2M (alpha-2-macroglobulin)
- ADH1B (alcohol dehydrogenase 1B (class I), beta polypeptide)
- C1R (complement C1r)
- C1S (complement C1s)
- CCN1 (cellular communication network factor 1)
- COL1A2 (collagen type I alpha 2 chain)
- COL6A1 (collagen type VI alpha 1 chain)
- GPX3 (glutathione peroxidase 3)
- MFAP4 (microfibril associated protein 4)

Gene set: Lung V2 (HLCA)-ann Level 4-Alveolar Fibroblasts
